Organism: Homo sapiens
Source: Harmonizome
Statements describing functions of genes distilled from biomedical publications

## nonimmunogenic
Genes: SLC6A2, WFS1

## hibiscus
Genes: AIFM1, TP53

## math1
Genes: ATOH1, BTG2, CDX2, FUT4, PAX2

## hxb51
Genes: APBA2, NECAB3

## reviewer
Genes: BACH1, BAX, IGF1, TSLP

## arg214215
Genes: STAT3, XPO1

## broccoliderived
Genes: AHR, CYP1A1

## sds22mediated
Genes: PPP1R11, PPP1R7

## dismisses
Genes: NCOR1, NCOR2, RBPJ

## y665
Genes: ADAMTS13, VWF

## calsequestrin1
Genes: CASQ1, DYSF, MYOM2

## bhc
Genes: NKX2-1, PHF21A

## rs712012
Genes: BHMT, BHMT2

## antibeta2
Genes: APOH, BAX, BCL2, ITGB2, S100A9

## leu34
Genes: F13A1, F13B, F2

## cyp3a41b
Genes: ABCB1, CYP1A2, CYP2C19, CYP2D6, CYP3A4, CYP3A5

## ckbb
Genes: BAAT, CKB

## significally
Genes: ENPEP, TP53

## brg1containing
Genes: MIR143, MIR145, SMARCA2, SMARCA4, TP53

## cyp3ap1
Genes: ABCB1, CYP3A5, CYP3A51P, CYP3A7

## pfn
Genes: F13A1, GZMB, PRF1

## pkcalpharaf1
Genes: AKT1, PIK3CA, SRC

## smtitin
Genes: ACTN1, TTN

## heterozygocity
Genes: IL10, IL6, TNF

## hbinduced
Genes: CD163, IDO1, MYD88, VEGFA

## vp311325
Genes: F10, F5, PROC

## hve
Genes: CFTR, FLT1, HLA-DRB1

## zif268
Genes: EGR1, GAD1

## cxc195
Genes: MYD88, NFKB1, NR2C2, TLR4

## ser1258
Genes: MARK2, UTRN


Collection: GeneRIF Biological Term Annotations
